microRNA set: SPATC1L
Species: Homo sapiens
Database: miEAA, NPInter mature

microRNAs (1):
hsa-miR-625-3p
